intracellular potassium ion homeostasis
Schizosaccharomyces pombe, Gene Ontology annotations

A homeostatic process involved in the maintenance of a steady state level of potassium ions within a cell.

Identifier: GO:0030007
Synonyms: cellular potassium ion homeostasis
Parent terms: is a intracellular monoatomic cation homeostasis; is a potassium ion homeostasis
Aspect: biological process
Evidence codes: IBA biological aspect of ancestor; IEA electronic annotation; IMP mutant phenotype; ISS sequence or structural similarity

Genes annotated directly (7):
- cfr1 (CHS5-like protein Cfr1): involved in, IMP PMID:34349749
- hal4 (serine/threonine protein kinase Hal4): involved in, IMP PMID:15870269; IMP PMID:16164595
- kha1 (potassium ion/proton antiporter Kha1): involved in, ISS
- nhe1 (plasma membrane/prospore membrane sodium ion/proton antiporter Nhe1/Sod2): involved in, IBA
- sod22 (plasma membrane sodium ion/proton antiporter Sod22): involved in, IBA
- trk1 (plasma membrane potassium ion transmembrane transporter Trk1): involved in, IEA; IBA
- trk2 (plasma membrane potassium ion transmembrane transporter Trk2): involved in, IEA; IBA
